ZNF692 (zinc finger protein 692)
Homo sapiens, ChEA3 tissue library, pancreas

Content: genes co-expressed with the factor in samples of this tissue

Co-expressed genes (300):
PLA2G6, AGAP5, WASH6P, AGAP6, CCDC57, CHKB, MZF1, GGA1, WASH2P, INTS11, NEIL1, IDUA, WASH7P, DENND6B, PHYKPL, KAT2A, MYL5, CDK10, HDAC10, NPIPB3, CDK5RAP3, NPIPB5, SELENOO, CLK2, ATG4B,
SPPL2B, RP11-231C14.4, CPT1B, PIDD1, RABEP2, FHIP2B, SH3GL1P3, TAFAZZIN, ANKS3, FAM156B, YJU2B, TEPSIN, TBC1D17, ZNF276, AC093838.4, LCAT, FAM193B, NPIPA7, NBPF15, SIN3B, AGER, KIFC2, PILRB, WASH3P, RP11-274B21.3,
ANKRD13D, MRI1, TRMT1, ARFGAP1, ZBTB48, SH2B1, CLASRP, SPDYE10, NPIPB11, SNRNP70, CROCC, TTLL3, ULK3, APBB3, UBALD1, AP1G2, D2HGDH, CENPT, THBS3, PNKP, SPRN, ECHDC2, TUBGCP6, NOXA1, AHSA2P,
TRPV1, FO538757.1, KMT2B, ACIN1, EGFL8, AGAP9, FAAP100, AGAP4, SULT1A3, MAN2C1, CICP14, ZMIZ2, PCED1A, PABPC1L, ARHGEF1, LLGL2, EXD3, TMEM63A, PICK1, ARRDC1, MAPK8IP3, CXXC1, RHOT2, TMEM259, FHOD1,
TCIRG1, CYP2D7, CCNL2, TAF1C, NPEPL1, CIAO3, LIME1, SLC27A1, POLM, TMEM198B, NKTR, CDK3, CRACR2B, IRF3, ENGASE, RP4-800G7.2, CCDC24, AFG3L1P, DGKQ, PHKG2, SLC8B1, LY6G5B, HEXD, LZTR1, C1orf159,
ATG16L2, CC2D1A, WASHC1, KMT5C, CHKB-CPT1B, MST1P2, MIB2, HSF4, DOCK6, SPDYE5, SPATA20, GTF2IP20, SPDYE3, ANKRD11, DCST2, PLA2G4B, GLI4, RRN3P3, SZT2, HGS, TSC2, TNFRSF25, SLC26A6, FASTK, NEK8,
UCKL1, EML3, GOLGA8B, ANKMY1, DENND4B, DHX34, AP000347.2, POLR2J3, SPDYE16, RABL2A, RP11-616K22.1, MROH1, STAG3L3, RP11-514P8.6, STK36, ABCC10, TRABD, LZTS2, SCNN1D, DDX51, SGSM2, FCHSD1, ADAMTS13, PPIL2, RECQL5,
PROSER3, TYK2, MTATP6P1, VPS9D1, PNPLA7, CROCCP3, CNKSR1, LRSAM1, PACS2, RGL2, PRKRIP1, DNASE1, CYP2D6, STK25, SPDYE1, SGSM3, UPK3BL1, ZACN, CDK18, RTEL1-TNFRSF6B, CCDC142, ANKZF1, CAPN10, TMEM175, DUS1L,
MIGA2, TRPM4, RNPC3, NSUN5P1, SPSB3, GAK, CPSF1, LPAR2, TCF25, PGGHG, SLC25A29, MAU2, INTS3, MC1R, SETDB1, AP000347.4, RP11-155N3.4, ANAPC2, DCAF15, MKNK1, ZNF444, FCSK, ACAP3, SIGIRR, MAMDC4,
TRIM11, TRAF5, LUC7L, SPDYE2B, ELMO3, CABIN1, PLXNB1, NFATC2IP, SAP25, ABCA7, ZGPAT, MUTYH, SFSWAP, RING1, RP11-252A24.2, DTX2P1, LPIN3, MTA1, ZNF513, RAB40C, ATAD3B, FP325331.1, INO80B, MLLT6, ANKRD36B,
ZFTRAF1, RP13-104F24.3, ZNF335, CYBC1, KRI1, MAST2, SYTL1, RP11-392E22.9, TUBG2, ADCK5, EME2, SIRT7, PLEKHM1P1, ZDHHC8, ACADVL, DMPK, ACBD4, IGHMBP2, RABL2B, TRMT2A, APBA3, ENOSF1, PLXNA3, DNAH1, RHPN1,
PTOV1, PRR5, SLC49A3, COG7, CEP131, RDH13, TNFRSF14, FBXL8, FBF1, MSH5, TSEN54, AC145212.2, SAPCD1, MAP2K7, RP3-449O17.1, CDC37, GOLGA8A, QTRT1, YJEFN3, NAT9, GRAMD1A, SLC17A9, RTEL1, PCSK7, ZNF517
